Gene list: methysergide
Species: Homo sapiens
Database: Harmonizome dataset Guide to Pharmacology Chemical Ligands of Receptors
Link: http://www.guidetopharmacology.org/GRAC/LigandDisplayForward?ligandId=134
Set type: ligand (chemical)
Association: receptor-ligand (chemical) associations by expert curation
Measurement: association by literature curation

Genes (10):
HTR1B, HTR1D, HTR1E, HTR1F, HTR2A, HTR2B, HTR2C, HTR5A, HTR6, HTR7
